Organism: Homo sapiens
Source: Probes & Drugs

Targets (4):
- ADORA1 (adenosine A1 receptor): antagonist; biochemical pActivity 4.4
- ADORA2A (adenosine A2a receptor): antagonist; biochemical pActivity 4.3
- ADORA2B (adenosine A2b receptor): biochemical pActivity 4.31
- ADORA3 (adenosine A3 receptor): cellular pActivity 5.4

Compound: MRS1084
